Organism: Homo sapiens
Source: miEAA, NPInter mature

microRNAs (19):
hsa-miR-141-3p, hsa-miR-379-3p, hsa-miR-300, hsa-miR-758-3p, hsa-miR-200a-5p, hsa-miR-381-3p, hsa-miR-371a-3p, hsa-miR-542-3p, hsa-miR-1298-5p, hsa-miR-543, hsa-miR-382-5p, hsa-miR-361-3p, hsa-miR-374b-3p, hsa-miR-374a-3p, hsa-miR-21-3p, hsa-miR-433-3p, hsa-miR-330-3p, hsa-miR-410-3p, hsa-miR-101-3p

microRNA set: SMIM14
